Curated Gene Ontology annotations of one organism
Evidence codes: ISS sequence or structural similarity

autophagosome assembly (biological process, GO:0000045)
- STING1 (Stimulator of interferon genes protein): involved in, ISS

cGAS/STING signaling pathway (biological process, GO:0140896)
- STING1: involved in, ISS

proton channel activity (molecular function, GO:0015252)
- STING1: enables, ISS

signaling adaptor activity (molecular function, GO:0035591)
- STING1: enables, ISS

Golgi membrane (cellular component, GO:0000139)
- STING1: located in, ISS

endoplasmic reticulum membrane (cellular component, GO:0005789)
- STING1: located in, ISS

endoplasmic reticulum-Golgi intermediate compartment membrane (cellular component, GO:0033116)
- STING1: located in, ISS

mitochondrial inner membrane (cellular component, GO:0005743)
- MT-CYB (Cytochrome b): located in, ISS

mitochondrial outer membrane (cellular component, GO:0005741)
- STING1: located in, ISS

plasma membrane (cellular component, GO:0005886)
- STING1: located in, ISS

Organism: Pteronotus parnellii
